Relations of Homo sapiens KPNB1 in curated interaction databases, through Pathway Commons

KPNB1 interacts with A1BG (BIND) [PMID 16141075]; AAAS (IntAct/BioGRID) [PMID 26496610]; AAR2 (BioGRID) [PMID 28515276]; ACBD5 (BioGRID) [PMID 34079125]; ACE2 (BioGRID) [PMID 36584595]; ACTB (IntAct) [PMID 15047060]; ACTC1 (BioGRID) [PMID 30890647]; ADRB2 (BioGRID) [PMID 23798571]; AGR2 (BioGRID) [PMID 30575818]; AHCY (IntAct) [PMID 28877994]; AHSA1 (BioGRID) [PMID 26693507, 35271311]; AICDA (BioGRID) [PMID 23277564]; AIMP2 (BioGRID) [PMID 35546148]; AIRE (BioGRID) [PMID 20085707]; ALDH3A2 (IntAct/BioGRID) [PMID 26496610]; AMFR (BioGRID) [PMID 21832065]; ANG (IntAct) [PMID 28777577]; ANLN (BioGRID) [PMID 31586073]; ANXA1 (IntAct) [PMID 15047060]; ANXA2 (IntAct) [PMID 15047060]; ANXA6 (IntAct) [PMID 15047060]; AR (IntAct) [PMID 18687691]; ARAF (BioGRID) [PMID 29777862]; ARHGAP24 (BioGRID) [PMID 36168627]; ARMC5 (BioGRID) [PMID 35687106].
KPNB1 interacts with ARR3 (BioGRID) [PMID 36658650]; ARRB2 (IntAct/BioGRID) [PMID 17620599, 32450252]; ARRDC3 (BioGRID) [PMID 29416926]; ASXL1 (BioGRID) [PMID 36180891]; ASXL2 (BioGRID) [PMID 36180891]; ASXL3 (BioGRID) [PMID 36180891]; ATF1 (BioGRID) [PMID 25192599]; ATG16L1 (BioGRID) [PMID 37689310]; ATM (BioGRID) [PMID 15929992]; ATP5F1A (IntAct) [PMID 15047060]; ATXN3 (BioGRID) [PMID 30455355]; B2M (IntAct/BioGRID) [PMID 28514442, 33961781]; BACE1 (IntAct) [PMID 16965550]; BAD (IntAct/BioGRID) [PMID 31980649]; BAG1 (BioGRID) [PMID 34428256]; BAG5 (BioGRID) [PMID 32850835]; BAP1 (BioGRID) [PMID 32509391, 34591877, 35446349]; BARD1 (BioGRID) [PMID 22990118]; BGLT3 (BioGRID) [PMID 32347575]; BICD2 (BioGRID) [PMID 28718761]; BIRC3 (BioGRID) [PMID 30948266]; BMI1 (IntAct/BioGRID) [PMID 26468281, 34316702]; BRCA1 (BioGRID) [PMID 26831064]; BRD4 (BioGRID) [PMID 30554943, 31239290]; BRD7 (BioGRID) [PMID 35271311].
KPNB1 interacts with BTF3 (BioGRID) [PMID 33644029]; BTNL9 (BioGRID) [PMID 33961781]; BUB3 (BioGRID) [PMID 26438829]; C11orf58 (BioGRID) [PMID 26344197]; C9orf78 (BioGRID) [PMID 35241646]; CACNG4 (BioGRID) [PMID 33961781]; CALCOCO2 (BioGRID) [PMID 33545068]; CAND1 (IntAct/BioGRID) [PMID 21145461]; CAPZB (BioGRID) [PMID 35271311]; CAVIN1 (BioGRID) [PMID 35831314]; CAVIN2 (BioGRID) [PMID 35831314]; CCDC8 (BioGRID) [PMID 24711643]; CCNB1 (BioGRID) [PMID 9922449]; CCNE1 (BioGRID) [PMID 9922449]; CCNF (BioGRID) [PMID 36114006]; CCNK (IntAct/BioGRID) [PMID 26496610]; CD274 (BioGRID) [PMID 36376293]; CD4 (IntAct/BioGRID) [PMID 15047060]; CD74 (IntAct/BioGRID) [PMID 30833792]; CD99 (BIND/BioGRID/HPRD) [PMID 15388255]; CDC25C (BioGRID) [PMID 15064744]; CDC5L (IntAct/BioGRID) [PMID 20467437]; CDCA2 (IntAct/BioGRID) [PMID 26496610, 35271311]; CDK11A (IntAct/BioGRID) [PMID 23602568]; CDK2 (BioGRID) [PMID 21319273].
KPNB1 interacts with CDK9 (BioGRID) [PMID 26209609]; CDT1 (BioGRID) [PMID 18162579]; CEP192 (IntAct/BioGRID) [PMID 26496610]; CEP55 (IntAct/BioGRID) [PMID 26496610]; CEP63 (IntAct) [PMID 35709258]; CERS2 (IntAct/BioGRID) [PMID 26496610]; CFTR (IntAct/BioGRID) [PMID 17110338, 26618866, 29924966, 31324722, 36012204]; CHD3 (BIND/IntAct/BioGRID/HPRD) [PMID 15383276]; CHD8 (IntAct/BioGRID) [PMID 26496610]; CHEK2 (IntAct/BioGRID) [PMID 23178491]; CHMP4B (BioGRID) [PMID 31586073]; CHMP4C (BioGRID) [PMID 31586073]; CIC (BioGRID) [PMID 29844126]; CIT (BioGRID) [PMID 31586073]; CLK3 (IntAct/BioGRID) [PMID 23602568]; CLTC (IntAct) [PMID 16314522]; COMTD1 (IntAct/BioGRID) [PMID 26496610, 33961781]; COPA (BioGRID) [PMID 35831314]; COPS2 (BioGRID) [PMID 35831314]; COPS5 (IntAct/BioGRID) [PMID 21145461]; CRBN (BioGRID) [PMID 32132601]; CREM (BioGRID) [PMID 35227662]; CRY1 (IntAct/BioGRID) [PMID 23133559, 25756610]; CSE1L (IntAct/BioGRID/HPRD) [PMID 9323134, 10856257, 26344197]; CSNK1A1 (BioGRID/HPRD) [PMID 12062430, 29593330].
KPNB1 interacts with CSNK2A1 (BioGRID) [PMID 35271311]; CSNK2A2 (BioGRID) [PMID 35271311]; CTDP1 (BioGRID) [PMID 35831314]; CTDSPL2 (IntAct/BioGRID) [PMID 27880917, 35021089]; CTNNB1 (BioGRID) [PMID 27568288]; CTTN (IntAct) [PMID 28877994]; CUL2 (BioGRID) [PMID 22863883]; CUL3 (IntAct/BioGRID) [PMID 21145461, 35563538]; CUL4A (BioGRID) [PMID 32132601, 32235678]; CUL4B (BioGRID) [PMID 19801544]; CUL7 (BioGRID) [PMID 24711643]; DCAF8 (IntAct/BioGRID) [PMID 22500989]; DDRGK1 (BioGRID) [PMID 32160526, 32807901]; DDX21 (BioGRID) [PMID 35271311]; DDX3X (IntAct) [PMID 15047060]; DDX5 (IntAct) [PMID 15047060]; DERL1 (BioGRID) [PMID 21832065]; DHRS2 (IntAct) [PMID 15047060]; DICER1 (IntAct) [PMID 21858095]; DIS3 (BioGRID) [PMID 26344197]; DISC1 (IntAct) [PMID 31413325]; DLD (IntAct/BioGRID) [PMID 29128334]; DLGAP5 (IntAct/BioGRID) [PMID 26496610, 28330616, 33961781, 35271311]; DLST (IntAct/BioGRID) [PMID 29128334]; DNM1L (IntAct/BioGRID) [PMID 29128334].
KPNB1 interacts with DNM2 (IntAct) [PMID 16314522]; DOT1L (BioGRID) [PMID 35850772]; DSCAM (IntAct) [PMID 35914814]; DUSP23 (BioGRID) [PMID 28675297]; DYRK1A (BioGRID) [PMID 30773093]; DYRK1B (BioGRID) [PMID 23602568]; ECT2 (BioGRID) [PMID 22990118, 31586073]; EEA1 (IntAct) [PMID 16314522]; EED (BioGRID) [PMID 24457600]; EEF1B2 (IntAct) [PMID 15047060]; EEF1G (BioGRID) [PMID 35831314]; EFTUD2 (BioGRID) [PMID 28515276, 35831314]; EGFR (IntAct/BioGRID) [PMID 15657067, 23956138, 24797263]; EGLN3 (BioGRID) [PMID 26972000]; EIF3B (IntAct) [PMID 15047060]; EIF3C (IntAct) [PMID 15047060]; EIF3D (IntAct) [PMID 15047060]; EIF3E (IntAct) [PMID 15047060]; EIF3H (BioGRID) [PMID 35831314]; EIF3I (IntAct) [PMID 15047060]; EIF3K (IntAct) [PMID 15047060]; EIF3M (IntAct) [PMID 15047060]; EIF4A2 (IntAct) [PMID 15047060]; EIF4E (IntAct) [PMID 10856257]; EIF4ENIF1 (IntAct) [PMID 10856257].
KPNB1 interacts with ELAVL1 (BioGRID/HPRD) [PMID 15342649, 19322201]; ENO1 (IntAct) [PMID 15047060]; EP300 (BioGRID) [PMID 33742100]; EPAS1 (BioGRID) [PMID 18187047]; EPS15 (IntAct) [PMID 16314522]; ERBB2 (IntAct/BioGRID) [PMID 16314522]; ESR2 (BioGRID) [PMID 29509190]; ETF1 (IntAct/BioGRID) [PMID 26496610]; EXO1 (BioGRID) [PMID 22222486]; EXOSC2 (BioGRID) [PMID 26344197]; EZH2 (BioGRID) [PMID 27634302, 36517590]; FAF1 (BioGRID) [PMID 28443643]; FAM204A (BioGRID) [PMID 26472760]; FAN1 (BioGRID) [PMID 20603015]; FANCD2 (BioGRID) [PMID 31180492]; FARSB (IntAct) [PMID 15047060]; FAS (BioGRID) [PMID 34917906]; FBXO6 (BioGRID) [PMID 22268729]; FBXW7 (BioGRID) [PMID 29346117]; FGF11 (BioGRID) [PMID 28027390]; FGFR1 (BioGRID/HPRD) [PMID 11257130]; FN1 (IntAct/BioGRID) [PMID 19738201]; FNDC3A (BioGRID) [PMID 32963011]; FOXO3 (IntAct) [PMID 18687691]; FSCN1 (IntAct) [PMID 20603015].
KPNB1 interacts with FUS (BioGRID) [PMID 25192599]; FZR1 (BioGRID) [PMID 33306668]; G3BP1 (BioGRID) [PMID 26777405]; GAPDH (IntAct) [PMID 15047060]; GLDC (BioGRID) [PMID 34244482]; GLE1 (IntAct/BioGRID) [PMID 26496610]; GLI1 (BioGRID) [PMID 24854174]; GNAI2 (IntAct) [PMID 15047060]; GNL1 (BioGRID) [PMID 35831314]; GRK5 (BioGRID) [PMID 22952844]; GSK3B (BioGRID) [PMID 30711629]; GTF2F1 (BioGRID) [PMID 35831314]; H1-0 (BioGRID/HPRD) [PMID 10228156, 35271311]; H1-10 (BioGRID) [PMID 35271311]; H1-2 (BioGRID) [PMID 18258596]; H1-4 (BioGRID) [PMID 33961781]; H2BC10 (IntAct) [PMID 15047060]; H2BC4 (IntAct) [PMID 15047060]; H2BC6 (IntAct) [PMID 15047060]; H2BC7 (IntAct) [PMID 15047060]; H2BC8 (IntAct) [PMID 15047060]; H2BW1 (BioGRID) [PMID 33961781]; H4C1 (BioGRID) [PMID 30804502]; H4C11 (BioGRID) [PMID 30804502]; H4C12 (BioGRID) [PMID 30804502].
KPNB1 interacts with H4C13 (BioGRID) [PMID 30804502]; H4C14 (BioGRID) [PMID 30804502]; H4C15 (BioGRID) [PMID 30804502]; H4C16 (BioGRID) [PMID 30804502]; H4C2 (BioGRID) [PMID 30804502]; H4C3 (BioGRID) [PMID 30804502]; H4C4 (BioGRID) [PMID 30804502]; H4C5 (BioGRID) [PMID 30804502]; H4C6 (BioGRID) [PMID 30804502]; H4C8 (BioGRID) [PMID 30804502]; H4C9 (BioGRID) [PMID 30804502]; HADHA (BioGRID) [PMID 35831314]; HADHB (IntAct/BioGRID) [PMID 26496610]; HAPSTR1 (BioGRID) [PMID 35776542]; HDAC1 (IntAct/BioGRID) [PMID 28179136, 35271311]; HDAC2 (BioGRID) [PMID 30737378, 35271311]; HDAC5 (BioGRID) [PMID 21081666]; HEXIM1 (BioGRID) [PMID 29845934]; HMG20A (BioGRID) [PMID 35831314]; HNF4A (BIND) [PMID 14988562]; HNRNPA1 (IntAct) [PMID 15047060]; HNRNPA2B1 (IntAct) [PMID 15047060]; HNRNPC (BioGRID) [PMID 35271311]; HNRNPD (IntAct) [PMID 15047060]; HNRNPH1 (IntAct/BioGRID) [PMID 15047060, 26760575].
KPNB1 interacts with HNRNPU (BioGRID) [PMID 33961781, 35271311]; HNRNPUL2 (BioGRID) [PMID 35271311]; HP1BP3 (IntAct/BioGRID) [PMID 28514442, 33961781]; HSD17B10 (IntAct/BioGRID) [PMID 29128334]; HSF1 (BioGRID) [PMID 36339263]; HSP90AA1 (IntAct) [PMID 15047060]; HSP90AB1 (IntAct) [PMID 15047060]; HSPA5 (BioGRID) [PMID 22939629, 36042349]; HSPA8 (IntAct/BioGRID) [PMID 15047060, 32687490]; HSPD1 (IntAct) [PMID 15047060]; HTT (IntAct/BioGRID) [PMID 25959826]; HUWE1 (BioGRID) [PMID 25147182]; IGFBP3 (HPRD) [PMID 10811646]; IGFBP5 (HPRD) [PMID 10811646]; ILF3 (BioGRID) [PMID 35271311]; ILK (IntAct/BioGRID) [PMID 25852190]; ING1 (BioGRID) [PMID 18655775]; IPO11 (BioGRID) [PMID 35831314]; IPO4 (BioGRID) [PMID 26344197]; IPO5 (BioGRID) [PMID 22939629, 26344197]; IPO7 (IntAct/BioGRID/HPRD) [PMID 9214382, 10228156, 26496610, 35271311]; IPO8 (BioGRID/HPRD) [PMID 9214382, 26344197]; IPO9 (BioGRID) [PMID 22939629, 26344197]; ITCH (BioGRID) [PMID 23538446]; ITGA4 (BioGRID) [PMID 22623428].
KPNB1 interacts with JAK2 (IntAct/BioGRID) [PMID 25852190]; JUN (IntAct) [PMID 25609649]; KAT6A (BioGRID) [PMID 36180891]; KCTD9 (BioGRID) [PMID 36055981]; KIF14 (BioGRID) [PMID 31586073]; KIF18B (BioGRID) [PMID 35271311]; KIF20A (BioGRID) [PMID 31586073]; KIF20B (BioGRID) [PMID 35271311]; KIF22 (BioGRID) [PMID 35271311]; KIF23 (BioGRID) [PMID 31586073]; KIFBP (BioGRID) [PMID 35831314]; KIFC1 (IntAct/BioGRID) [PMID 26496610, 35271311]; KPNA1 (IntAct/BioGRID) [PMID 9102465, 9922449, 10523667, 11032817, 17596301, 22939629 and 4 more]; KPNA2 (BIND/IntAct/DIP/BioGRID/HPRD) [PMID 8617226, 9323134, 9405152, 10353244, 10523667, 11024021 and 10 more]; KPNA3 (IntAct/BioGRID/HPRD) [PMID 9435235, 10523667, 26496610, 35271311]; KPNA4 (IntAct/BioGRID) [PMID 10523667, 20818336, 22810585, 26496610, 26893479, 35271311 and 1 more]; KPNA5 (IntAct/BioGRID) [PMID 22810585, 22939629, 35271311]; KPNA6 (IntAct/BioGRID/HPRD) [PMID 10523667, 22939629, 26496610, 35271311, 35831314]; KPNA7 (IntAct) [PMID 20701745]; LARP7 (BioGRID) [PMID 26725010, 29845934, 35271311]; LBR (BioGRID) [PMID 20576617]; LCA5 (IntAct/BioGRID) [PMID 26638075]; LCK (IntAct) [PMID 15047060]; LCOR (IntAct/BioGRID) [PMID 26496610]; LGALS3 (BioGRID) [PMID 24755837].
KPNB1 interacts with LGALS9 (BioGRID) [PMID 31995728]; LINC01554 (BioGRID) [PMID 30809309]; LMBR1L (BioGRID) [PMID 31073040]; LMNA (IntAct/BioGRID) [PMID 29568061]; LMNB1 (BioGRID) [PMID 35271311]; LOXL2 (BioGRID) [PMID 31409639]; LRPPRC (IntAct) [PMID 15047060]; LRRK2 (IntAct) [PMID 24725412, 31046837]; LTV1 (BioGRID) [PMID 35831314]; LYST (BioGRID/HPRD) [PMID 11984006]; MAGEA3 (BioGRID) [PMID 31267705]; MAGEF1 (BioGRID) [PMID 33961781]; MAP1B (BioGRID) [PMID 35831314]; MAP2K1 (BioGRID) [PMID 27684187]; MAP3K14 (IntAct/BioGRID) [PMID 30833792]; MAPK7 (IntAct/BioGRID) [PMID 31980649]; MAPRE1 (BioGRID) [PMID 35271311]; MAPT (IntAct) [PMID 26269332, 35063084]; MAX (BioGRID) [PMID 35831314]; MCM2 (BioGRID) [PMID 25963833]; MDC1 (BioGRID) [PMID 22990118]; MECOM (BioGRID) [PMID 30462309]; MED24 (IntAct/BioGRID) [PMID 26496610]; MEPCE (BioGRID) [PMID 17643375, 29845934]; MESD (IntAct/BioGRID) [PMID 21900206].
KPNB1 interacts with MGMT (BioGRID) [PMID 16226712]; MLH1 (BioGRID) [PMID 17148452]; MME (IntAct) [PMID 15047060]; MOGS (BioGRID) [PMID 33961781]; MORF4L1 (BioGRID) [PMID 17573780]; MORF4L2 (BioGRID) [PMID 17573780]; MRGBP (BioGRID) [PMID 17573780]; MSL1 (BioGRID) [PMID 19650074]; MTA2 (IntAct/BioGRID) [PMID 28179136]; MTNR1A (IntAct/BioGRID) [PMID 26514267]; MYC (IntAct/BioGRID) [PMID 10523667, 17314511, 29467282, 36424410]; MYL12A (IntAct) [PMID 15047060]; MYL6 (IntAct) [PMID 15047060]; NAA40 (BioGRID) [PMID 33916271]; NAPA (IntAct) [PMID 28877994]; NAPG (IntAct) [PMID 28877994]; NBR1 (BioGRID) [PMID 33545068]; NCBP1 (IntAct/DIP/BioGRID) [PMID 19668212, 32960270, 35271311]; NCBP2 (IntAct/DIP) [PMID 19668212, 32960270]; NCBP3 (IntAct) [PMID 32960270]; NCL (IntAct/BioGRID) [PMID 15047060, 26344197]; NDC1 (IntAct/BioGRID) [PMID 26496610]; NDN (BioGRID) [PMID 22442722, 32529326]; NEK4 (IntAct/BioGRID) [PMID 25798074]; NEMP1 (IntAct/BioGRID) [PMID 26496610].
KPNB1 interacts with NET1 (BioGRID) [PMID 35271311]; NFATC1 (BioGRID) [PMID 21278340]; NFATC2 (BioGRID) [PMID 21278340]; NFYA (HPRD) [PMID 15964792]; NHLRC2 (BioGRID) [PMID 31594818]; NKX2-1 (BioGRID) [PMID 28192407]; NLK (IntAct/BioGRID) [PMID 23602568]; NOLC1 (BioGRID) [PMID 35271311]; NOP56 (BioGRID) [PMID 26344197]; NOP58 (BioGRID) [PMID 35271311]; NOPCHAP1 (BioGRID) [PMID 35271311]; NOS2 (BioGRID) [PMID 23438482]; NOSIP (BioGRID) [PMID 36690276]; NOTCH1 (IntAct/BioGRID) [PMID 23022380, 26893479]; NPIPB6 (BioGRID) [PMID 33961781]; NPM1 (IntAct) [PMID 15047060]; NPRL2 (BioGRID) [PMID 27684187]; NR2C2 (BioGRID) [PMID 30463901]; NRIP1 (BioGRID) [PMID 17053781]; NSF (IntAct/BioGRID) [PMID 26496610]; NT5C2 (BioGRID) [PMID 35831314]; NTRK1 (BioGRID) [PMID 25921289]; NUDCD2 (BioGRID) [PMID 32665550]; NUMA1 (BioGRID) [PMID 26195665, 35271311]; NUP107 (IntAct/BioGRID) [PMID 12894213, 24927568, 26496610].
KPNB1 interacts with NUP133 (IntAct/BioGRID) [PMID 26496610]; NUP153 (IntAct/BioGRID/HPRD) [PMID 10202161, 10749866, 11266456, 12894213, 20658144, 21858095 and 3 more]; NUP155 (IntAct/BioGRID) [PMID 26496610]; NUP160 (IntAct/BioGRID) [PMID 26496610]; NUP188 (IntAct/BioGRID) [PMID 26496610]; NUP205 (IntAct/BioGRID) [PMID 26496610]; NUP210 (IntAct/BioGRID) [PMID 26496610]; NUP214 (IntAct/BioGRID) [PMID 26496610, 35271311]; NUP35 (IntAct/BioGRID) [PMID 26496610]; NUP37 (IntAct/BioGRID) [PMID 26496610]; NUP42 (IntAct/BioGRID) [PMID 26496610]; NUP43 (IntAct/BioGRID) [PMID 26496610]; NUP50 (IntAct/BioGRID/HPRD) [PMID 12176322, 26496610, 28514442, 33961781, 35271311]; NUP54 (BioGRID) [PMID 11266456]; NUP62 (BioGRID/HPRD) [PMID 9102465, 11266456, 12894213]; NUP85 (IntAct/BioGRID) [PMID 24927568, 26496610]; NUP88 (IntAct/BioGRID) [PMID 26496610]; NUP93 (IntAct/BioGRID) [PMID 26496610, 35271311]; NUP98 (IntAct/BioGRID/HPRD) [PMID 9144189, 9275187, 25562883, 26344197, 26496610, 33097660]; NUSAP1 (IntAct/BioGRID) [PMID 26186194, 26496610, 33961781, 35271311]; NUTF2 (IntAct/BioGRID) [PMID 9102465, 19098896, 35271311]; NXF1 (IntAct/BioGRID) [PMID 10668806, 21965294, 26496610]; OBSL1 (BioGRID) [PMID 24711643]; OGT (BioGRID) [PMID 32994395]; OTUB1 (IntAct) [PMID 26752685].
KPNB1 interacts with OVOL2 (BioGRID) [PMID 35896951]; P2RY6 (IntAct/BioGRID) [PMID 30833792]; PAPOLA (BioGRID) [PMID 17172643]; PCDH7 (BioGRID) [PMID 36762613]; PCNA (IntAct) [PMID 26030842]; PDHA1 (IntAct/BioGRID) [PMID 29128334]; PER2 (BioGRID) [PMID 35122331]; PFKP (BioGRID) [PMID 35831314]; PHAX (BioGRID) [PMID 35271311]; PHB1 (IntAct/BioGRID) [PMID 15047060, 27025967]; PHF10 (BioGRID) [PMID 35271311]; PHGDH (IntAct) [PMID 28877994]; PIAS4 (BIND/IntAct/BioGRID/HPRD) [PMID 15383276]; PIH1D1 (BioGRID) [PMID 28515276]; PLCD1 (IntAct/HPRD) [PMID 16115628]; PLEKHA2 (BioGRID) [PMID 19786618]; PLEKHA4 (BioGRID) [PMID 31091453]; PLEKHA7 (IntAct) [PMID 28877994]; PLEKHA8 (IntAct/BioGRID) [PMID 26496610]; PMS2 (BioGRID) [PMID 17148452]; PNMA8A (BioGRID) [PMID 33961781]; POLR1C (BioGRID) [PMID 35271311]; POLR1D (BioGRID) [PMID 35271311]; POLR1E (BioGRID) [PMID 35271311]; POLR2E (BioGRID) [PMID 35271311].
KPNB1 interacts with POLR2F (BioGRID) [PMID 35271311]; POLR2K (BioGRID) [PMID 35271311]; POM121 (BioGRID) [PMID 33961781, 35271311]; POM121C (IntAct/BioGRID) [PMID 26496610, 33961781, 35271311]; POU5F1 (BioGRID) [PMID 26687479]; PPM1D (IntAct/BioGRID) [PMID 27880917, 28330616]; PPM1G (IntAct/BioGRID) [PMID 28330616, 35271311, 35831314]; PPP1CA (BioGRID) [PMID 29669786]; PPP1CB (IntAct/BioGRID) [PMID 28330616]; PPP1CC (IntAct/BioGRID) [PMID 28330616, 30344098]; PPP2CA (BioGRID) [PMID 19156129]; PPP2R2B (IntAct) [PMID 19156129]; PPT1 (BioGRID) [PMID 26217791]; PRC1 (BioGRID) [PMID 31586073]; PRKAB2 (IntAct) [PMID 24625528]; PRKD3 (HPRD) [PMID 16380377]; PRKN (BioGRID) [PMID 35256949, 35509820]; PRNP (IntAct/BioGRID) [PMID 29791485]; PRPF8 (BioGRID) [PMID 28515276, 35831314]; PSME3 (BioGRID) [PMID 29934401, 35271311]; PSPC1 (BioGRID) [PMID 35271311]; PTEN (BioGRID) [PMID 31685992]; PTHLH (BIND/BioGRID/HPRD) [PMID 11401507, 12504010]; PTMA (BioGRID/HPRD) [PMID 11310559]; PTN (BIND/IntAct/BioGRID/HPRD) [PMID 15383276].
KPNB1 interacts with PTPN2 (BioGRID/HPRD) [PMID 9261175]; RAC1 (BioGRID) [PMID 19961560]; RACK1 (IntAct) [PMID 15047060]; RAD21 (BioGRID) [PMID 22145905]; RAE1 (IntAct/BioGRID) [PMID 15851029, 26344197, 26496610]; RAF1 (IntAct) [PMID 37045861]; RALB (IntAct/BioGRID) [PMID 31980649]; RAN (BIND/IntAct/BioGRID/HPRD) [PMID 7615630, 8909533, 9045717, 9102465, 9135132, 9214382 and 14 more]; RANBP1 (IntAct/BioGRID/HPRD) [PMID 8909533, 9045717, 10037787, 10473610, 10779340, 20658144 and 3 more]; RANBP2 (IntAct/BioGRID/HPRD) [PMID 8909533, 9398662, 10473610, 11266456, 12894213, 16314522 and 2 more]; RANBP3 (BioGRID) [PMID 35044719]; RANBP6 (BioGRID) [PMID 26344197]; RANGAP1 (IntAct/BioGRID) [PMID 23729730, 26496610, 35271311]; RAPGEF3 (BioGRID) [PMID 20547757]; RASSF5 (BioGRID) [PMID 23538446]; RBM39 (BioGRID) [PMID 28302793]; RBM45 (IntAct/BioGRID) [PMID 26979993]; RBX1 (BioGRID) [PMID 32132601]; RCC1 (IntAct/BioGRID) [PMID 17855385, 26496610, 28514442, 33961781, 35271311]; RECQL4 (BioGRID) [PMID 29229926, 34921745]; RELA (BioGRID) [PMID 27609421]; RELB (IntAct) [PMID 14743216]; RGPD1 (BioGRID) [PMID 33961781]; RGPD2 (BioGRID) [PMID 33961781]; RGPD8 (IntAct/BioGRID) [PMID 26496610].
KPNB1 interacts with RIGI (BioGRID) [PMID 32513696]; RIOK1 (BioGRID) [PMID 21081503]; RNF113A (IntAct/BioGRID) [PMID 26496610]; RNF4 (BioGRID) [PMID 29180619]; RNF43 (BioGRID) [PMID 35676246]; RNGTT (BioGRID) [PMID 35271311]; RNMT (BioGRID) [PMID 35271311]; RPL11 (IntAct/BioGRID) [PMID 15047060, 35831314]; RPL18 (IntAct) [PMID 15047060]; RPL22 (IntAct) [PMID 15047060]; RPL26L1 (BioGRID) [PMID 35831314]; RPL35 (BioGRID) [PMID 33961781]; RPL5 (HPRD) [PMID 9687515]; RPL7 (IntAct) [PMID 15047060]; RPL7A (IntAct) [PMID 15047060]; RPLP0 (IntAct) [PMID 15047060]; RPLP1 (IntAct) [PMID 15047060]; RPN1 (IntAct) [PMID 28877994]; RPRD1B (IntAct/BioGRID) [PMID 26344197, 28877994]; RPS10 (IntAct) [PMID 15047060]; RPS12 (IntAct) [PMID 15047060]; RPS13 (IntAct) [PMID 15047060]; RPS18 (IntAct) [PMID 15047060]; RPS19 (IntAct) [PMID 15047060]; RPS24 (IntAct) [PMID 15047060].
KPNB1 interacts with RPS3A (IntAct) [PMID 15047060]; RPS4X (IntAct) [PMID 15047060]; RPS6 (IntAct/BioGRID) [PMID 29568061]; RPS7 (IntAct) [PMID 15047060]; RPS8 (IntAct) [PMID 15047060]; RPS9 (IntAct) [PMID 15047060]; RPSA (IntAct) [PMID 15047060, 28877994]; RPTOR (BioGRID) [PMID 25940091]; RRBP1 (IntAct) [PMID 28877994]; RRP1B (IntAct) [PMID 20926688]; RSL1D1 (BioGRID) [PMID 35271311]; RSPRY1 (IntAct) [PMID 28877994]; RUFY1 (BioGRID) [PMID 36282215]; RUNX1T1 (BioGRID/HPRD) [PMID 10951564]; RUSC2 (IntAct/BioGRID) [PMID 26496610]; RUVBL1 (BioGRID) [PMID 17643375]; RUVBL2 (BioGRID) [PMID 17643375, 35271311]; RYBP (IntAct) [PMID 34316702]; SAE1 (BioGRID) [PMID 35271311]; SAFB (IntAct) [PMID 28877994]; SAMHD1 (BioGRID) [PMID 23874389]; SDC4 (IntAct) [PMID 28877994]; SDHA (IntAct/BioGRID) [PMID 29128334]; SEC13 (IntAct) [PMID 28877994]; SEC23A (IntAct) [PMID 28877994].
KPNB1 interacts with SEC23B (IntAct) [PMID 28877994]; SEC24C (IntAct) [PMID 28877994]; SEH1L (IntAct/BioGRID) [PMID 26496610, 28877994]; SELENOS (BioGRID) [PMID 21832065]; SEMA7A (IntAct) [PMID 28877994]; SENP1 (IntAct/BioGRID) [PMID 26496610]; SENP2 (BioGRID) [PMID 27939291]; SENP3 (BioGRID) [PMID 26511642]; SEPHS1 (IntAct) [PMID 28877994]; SEPTIN2 (IntAct) [PMID 28877994]; SEPTIN7 (IntAct) [PMID 28877994]; SERPINB12 (IntAct/BioGRID) [PMID 26496610]; SERPINH1 (IntAct) [PMID 28877994]; SET (IntAct) [PMID 28877994]; SETD1A (IntAct) [PMID 28877994]; SF1 (IntAct) [PMID 28877994]; SF3B3 (BioGRID) [PMID 26344197]; SFPQ (IntAct) [PMID 28877994]; SGF29 (IntAct) [PMID 28877994]; SGTA (IntAct) [PMID 28877994]; SH3GL1 (IntAct) [PMID 28877994]; SH3KBP1 (IntAct) [PMID 28877994]; SHKBP1 (IntAct) [PMID 28877994]; SIPA1L3 (IntAct) [PMID 28877994]; SIRT7 (BioGRID) [PMID 22586326].
KPNB1 interacts with SIX2 (IntAct/BioGRID) [PMID 28514442, 33961781]; SLBP (IntAct) [PMID 28877994]; SLC15A3 (IntAct/BioGRID) [PMID 30833792]; SLC16A11 (IntAct) [PMID 28666119]; SLC25A1 (BioGRID) [PMID 27684187]; SLC27A2 (IntAct/BioGRID) [PMID 26496610]; SLFN11 (BioGRID) [PMID 33536335]; SMAD2 (BIND/IntAct/BioGRID/HPRD) [PMID 15231748]; SMAD3 (BioGRID/HPRD) [PMID 10846168, 11294908]; SMAD4 (BioGRID) [PMID 10846168]; SMARCA4 (BioGRID) [PMID 35271311]; SMARCB1 (BioGRID) [PMID 35271311]; SMARCC2 (BioGRID) [PMID 35271311]; SMARCE1 (BioGRID) [PMID 35271311]; SMC3 (BioGRID) [PMID 26344197]; SMN1 (IntAct/DIP/BioGRID/HPRD) [PMID 12095920, 15494309, 21072240, 28877994]; SMN2 (IntAct/DIP/BioGRID/HPRD) [PMID 12095920, 15494309, 21072240, 28877994]; SMNDC1 (IntAct/HPRD) [PMID 15494309]; SMPD4 (IntAct/BioGRID) [PMID 26496610]; SMTN (IntAct) [PMID 28877994]; SMURF1 (BioGRID) [PMID 23184937, 34662580]; SNAI1 (BioGRID) [PMID 29331416, 32494626]; SNAPIN (IntAct/BioGRID) [PMID 23414517]; SNRNP200 (BioGRID) [PMID 35831314]; SNRNP70 (IntAct) [PMID 28877994].
KPNB1 interacts with SNUPN (IntAct/DIP/BioGRID/HPRD) [PMID 10209022, 12095920, 16572176]; SNW1 (IntAct/BioGRID) [PMID 20467437, 28877994]; SNX9 (IntAct) [PMID 28877994]; SOAT1 (IntAct/BioGRID) [PMID 29128334]; SOD1 (IntAct/BioGRID) [PMID 29128334]; SORBS1 (IntAct) [PMID 28877994]; SORBS2 (IntAct) [PMID 28877994]; SOX9 (BIND/HPRD) [PMID 11323423, 15889150]; SP110 (IntAct/BioGRID) [PMID 26496610]; SPART (IntAct/BioGRID) [PMID 19765186]; SPDL1 (BioGRID) [PMID 30258100]; SPINT1 (IntAct) [PMID 28877994]; SPOP (BioGRID) [PMID 32905556]; SPRTN (BioGRID) [PMID 33567341]; SPTAN1 (IntAct) [PMID 28877994]; SPTBN1 (IntAct) [PMID 28877994]; SQSTM1 (IntAct/BioGRID) [PMID 28877994, 33545068]; SRC (IntAct) [PMID 28877994]; SREBF2 (BIND/IntAct/BioGRID/HPRD) [PMID 10397761, 11283257, 14645851, 20360068]; SRRM2 (IntAct) [PMID 28877994]; SRRT (IntAct) [PMID 28877994]; SRY (BioGRID) [PMID 15297880]; SSB (BioGRID) [PMID 35271311]; SSR1 (IntAct) [PMID 28877994]; SSRP1 (IntAct) [PMID 15047060].
KPNB1 interacts with STAU1 (BioGRID) [PMID 23125841, 30948266]; STIP1 (BioGRID) [PMID 33239621]; STK4 (IntAct) [PMID 23386615]; STOM (IntAct/BioGRID) [PMID 27173435]; STOML2 (IntAct) [PMID 28877994]; STON2 (IntAct) [PMID 28877994]; SUMO1 (IntAct/BioGRID) [PMID 26496610, 35271311]; SUN2 (IntAct) [PMID 20551905]; SUZ12 (BioGRID) [PMID 27634302]; SYNE3 (BioGRID) [PMID 34079125]; SYVN1 (BioGRID) [PMID 32738194]; TAF10 (BioGRID) [PMID 15870280]; TAF11 (IntAct/BioGRID) [PMID 26496610]; TAF3 (BioGRID) [PMID 15870280]; TAF4B (IntAct/BioGRID) [PMID 26496610]; TAF8 (BioGRID) [PMID 15870280]; TERF1 (BioGRID/HPRD) [PMID 12135354, 20811636]; TERF2 (BioGRID) [PMID 20811636]; TEX101 (IntAct/BioGRID) [PMID 30097533]; TEX11 (IntAct) [PMID 27107014]; THOC2 (IntAct/BioGRID) [PMID 26496610]; THRA (BioGRID) [PMID 31319097]; THRAP3 (BioGRID) [PMID 35831314]; THRB (BioGRID) [PMID 31319097]; TIPARP (BioGRID) [PMID 35439318].
KPNB1 interacts with TMEM209 (IntAct/BioGRID) [PMID 26496610]; TMEM214 (IntAct/BioGRID) [PMID 26496610]; TNFRSF1B (IntAct) [PMID 14743216]; TNFSF12 (BioGRID) [PMID 33961781]; TNFSF13B (IntAct/BioGRID) [PMID 30833792]; TNIP2 (BioGRID) [PMID 27609421]; TNPO1 (IntAct/BioGRID) [PMID 15047060, 35271311, 35831314]; TNPO2 (BioGRID) [PMID 35271311]; TP53 (BioGRID/HPRD) [PMID 11297531, 32807901]; TP53BP1 (BioGRID) [PMID 22990118]; TPTE (IntAct/BioGRID) [PMID 28330616]; TPX2 (BioGRID) [PMID 14600264]; TRADD (IntAct) [PMID 14743216]; TRAF6 (IntAct) [PMID 14743216]; TRIM3 (BioGRID) [PMID 26893479]; TRIM67 (BioGRID) [PMID 36215168]; TSR1 (IntAct/BioGRID) [PMID 28514442, 33961781, 35271311]; TUBA1A (IntAct/BioGRID) [PMID 15047060, 21278340, 27291054]; TUBB (IntAct) [PMID 15047060]; TUBB3 (IntAct) [PMID 27291054]; TUBB4B (BioGRID) [PMID 35271311]; TXNIP (BioGRID) [PMID 29378950]; U2AF2 (BioGRID) [PMID 26641092]; UBB (IntAct) [PMID 15047060]; UBC (BioGRID) [PMID 16196087].
KPNB1 interacts with UBE2I (IntAct/BioGRID) [PMID 26496610, 35271311]; UBE2L6 (BioGRID) [PMID 27684187]; UBE2M (BioGRID) [PMID 28581483]; UBL4A (BioGRID) [PMID 23246001]; UBQLN2 (BioGRID) [PMID 30442662]; UBR4 (BioGRID) [PMID 35831314]; UBR5 (HPRD) [PMID 12011095]; UFL1 (BioGRID) [PMID 32807901]; UNC93B1 (IntAct/BioGRID) [PMID 30833792]; UNK (BioGRID) [PMID 25737280]; UQCR10 (IntAct/BioGRID) [PMID 26496610]; USP1 (BioGRID) [PMID 21466675, 35271311]; USP11 (BioGRID) [PMID 36490346]; VCAM1 (IntAct/BioGRID) [PMID 19738201, 22623428]; VCP (BioGRID) [PMID 35562734]; VDAC1 (IntAct/BioGRID) [PMID 15047060, 29128334]; VDAC2 (IntAct) [PMID 15047060]; VDAC3 (IntAct) [PMID 15047060]; VIM (IntAct) [PMID 15047060]; VIRMA (IntAct/BioGRID) [PMID 26496610, 29507755]; WASHC4 (BioGRID) [PMID 35831314]; WDR48 (BioGRID) [PMID 35271311]; WRAP53 (IntAct/DIP) [PMID 21072240]; XPO1 (BioGRID) [PMID 35271311]; XRCC4 (BioGRID) [PMID 35831314].
KPNB1 interacts with YBX1 (IntAct) [PMID 15047060]; YTHDC1 (IntAct/BioGRID) [PMID 26496610]; YWHAE (BioGRID) [PMID 20462248, 23472066]; YWHAZ (IntAct) [PMID 15161933]; ZBTB18 (IntAct/BioGRID) [PMID 35800763]; ZBTB2 (BioGRID) [PMID 33301849]; ZBTB34 (IntAct) [PMID 37650557]; ZC3H14 (IntAct/BioGRID) [PMID 26496610]; ZDHHC5 (IntAct) [PMID 31402609]; ZNF207 (BioGRID) [PMID 26438829]; ZNF598 (BioGRID) [PMID 28685749]; ZRANB1 (BioGRID) [PMID 35944360].
KPNB1 is in a complex with KPNA1 (IntAct) [PMID 7892216, 10353244, 10523667, 14681455, 26173234]; KPNA2 (IntAct/CORUM) [PMID 7627554, 9323134, 10353244, 14681455, 26173234]; KPNA3 (IntAct) [PMID 10523667, 14681455, 20818336, 26173234]; KPNA4 (IntAct) [PMID 14681455, 20818336, 26173234]; KPNA5 (IntAct) [PMID 14681455, 20818336, 26173234]; KPNA6 (IntAct) [PMID 10523667, 14681455, 20818336, 26173234]; KPNA7 (IntAct) [PMID 14681455, 20701745, 20818336, 26173234]; RAN (CORUM) [PMID 9323134, 10037787]; RANBP1 (CORUM) [PMID 10037787]; SMN1 (CORUM) [PMID 12095920]; SMN2 (CORUM) [PMID 12095920]; SNUPN (IntAct) [PMID 9670026, 14681455, 18187419, 26173234]; SPN (CORUM) [PMID 12095920].